# PMC7136968-EMMM-12-e11466-s004.xlsx-GeneSets-CAF Up - Oral Dysplasia CAF Vs Oral Fb - GSE38517

Organism: Homo sapiens
Source: Enrichr library Rummagene signatures
Set type: gene sets mined from supplementary tables of open-access papers
Resource: https://rummagene.com/

Labelled up (200):
ABCA8 ABTB3 ADCY2 AGPAT4 ALPL ANKRD33B ARHGEF37 BANK1 BGN BHLHE41 BOD1L1 BRINP1 C1QTNF6 CACNB2 CARD6 CARNMT1 CBR4 CCDC80 CCDC85A CDH11 CDKN1C CELF6 CERT1 CFI CHL1
CHST11 CHURC1 CLCN5 CLDN23 COL15A1 COL3A1 COL5A1 COL5A3 COL8A2 CREB1 CRLF1 CXXC5 CYP1B1 DAB2 DCHS1 DIXDC1 DLX6 DOCK1 DUSP23 ECM2 EDEM3 EFS EGR2 EGR3 EHBP1
EIF2AK1 ELAPOR2 ELN EPHA4 FAM13C FANK1 FBN1 FBXL4 FGD6 FOXN3 FXYD1 FXYD6 FXYD6P3 GLI2 GOLIM4 GRAMD4 GRB10 HECTD2 HEPH HMCN1 HMOX1 HPD HSPA12B HSPB8 HTR2B
ID4 IGF1R IGFBP5 ISLR ITGB5 ITPRID2 JAG1 KANSL1L KBTBD11 KCND3 KLF15 KLF7 KMT2A KMT2C LBH LGMN LIMCH1 LSAMP MAF MAFB MARCKSL1 MDGA1 MDK MECOM MEGF9
MEST METAP2 MFHAS1 MFRP MKNK2 MNDA MOB1A MUC1 MYCBP2 MYH10 NFASC NFIB NID2 NPTXR NR2C1 NR2F2 NR5A2 NREP NRIP1 NSD3 OBSL1 OLFM2 OMD OSBPL10 PALM
PCDHB14 PDE1A PDE3A PHACTR2 PITX1 PLAGL1 PLCD3 PLXDC1 PMP22 PPFIA2 PPM1L PRAG1 PRDM2 PRPH2 PTGR3 PYHIN1 QKI RBAK RBM24 RFXAP RHOBTB1 RNASEL RUBCNL S1PR1 SDK1
SELENOP SERPINA3 SESN2 SESTD1 SHMT2 SLC30A1 SLC38A9 SLC40A1 SLFN5 SMARCA2 SORBS1 SOX4 STK33 STON2 STRBP SULF1 SULF2 TEKT3 TENM4 THRA TMEM100 TMEM255A TMEM64 TMOD3 TMTC1
TMTC3 TSHZ1 TSPAN2 TSPAN8 TTYH3 TUBE1 TULP4 UACA UBN1 VANGL1 VGLL4 VLDLR WARS1 WASF1 WASF2 WASL XAF1 ZBTB20 ZFR ZHX2 ZMYM5 ZNF148 ZNF503 ZNF703 ZNF704

Study: PMC7136968, GSE38517
